Organism: Candidozyma auris
Source: Gene Ontology annotations
Aspect: biological process
Evidence codes: IEA electronic annotation

Genes annotated directly (2):
- B9J08_000475: acts upstream of or within, IEA
- CJI97_000475: acts upstream of or within, IEA

GO term: cytosolic ribosome assembly
The aggregation, arrangement and bonding together of the large and small ribosomal subunits into a functional cytosolic ribosome. Distinct stages of this process take place first in the nucleolus, then in the nucleus and finally in the cytosol.
Identifier: GO:0042256
Synonyms: mature ribosome assembly
Parent terms: is a ribosome assembly
